Cebpb (CCAAT/enhancer binding protein beta) (part 1 of 8)
Mus musculus, UniBind robust binding sites

Method: ChIP-seq peaks with a well-placed motif match, within 1000 bases of a transcription start site; from most of the collection's experiments

Genes with a site, most supported first (20911):
H2aj, ENSMUSG00000105415, Psmb3, ENSMUSG00000117414, Rad23b, Gpr153, Abhd11, Mpc2, Dcaf6, Pycr1, Mideas, Gm37947, Smarca2, Knl1, Rpia, Herpud1, Gm15890, Cotl1, Nnt, ENSMUSG00000116207, Sars1, Aacs, AI987944, Gm17102, Prmt3,
Acadsb, Ikzf5, Lztfl1, Morf4l2, Stk25, Gm28536, Hnrnph1, Per1, Fdxr, Iars1, Cast, Abcc5, Sf3b2, Gm50203, Man1b1, Nup35, Rbm39, Npr1, Nsun4, Ssu72, Ccdc77, Gm32031, Spty2d1, Aars1, ENSMUSG00000097812,
Smad6, Mcm3, Gm20587, Rnf149, Slc1a4, Mnt, Enc1, Slc45a4, Ccdc191, Qtrt2, Gtf2f1, ENSMUSG00000109739, Chac1, Gm38227, Pole3, 4933430I17Rik, Stk40, Abcb1b, Gm5106, Abraxas1, Gm43514, Cox19, Atp6v1f, Hmox1, Tbrg1,
Hmbs, Zrsr1, Mfsd11, Srsf2, Iah1, H3c7, H2bc9, ENSMUSG00000089849, Map3k8, 4833419F23Rik, Gm50096, Spry4, ENSMUSG00000118257, Hmgxb3, Pex16, Il6ra, Gm42809, H4c14, Prkag2, 2900005J15Rik, Pdap1, Bud31, ENSMUSG00000107946, Gm45838, Pcf11,
AI429214, Zbtb44, Cenpl, Dars2, Zfp672, Nfil3, Gm49342, Pnp, Trib1, ENSMUSG00000117375, Bms1, Sbf2, Ccp110, Sephs2, Nudt21, Ogfod1, Cep295, ENSMUSG00000111673, Pafah1b2, Sh3bp5l, Gosr1, Mis18bp1, Dtnbp1, Tomm6, Cndp2,
Got1, Ttc21b, Csde1, Gbp2, Dedd2, ENSMUSG00000108523, Ccdc97, Sec23ip, Gm44672, 4833411C07Rik, ENSMUSG00000109291, Rhoa, Tcta, Ftsj1, Atf3, Csnk1g2, Ppia, Eif4a1, Taco1, ENSMUSG00000085255, Ccdc47, Dhrs7, Tomm6os, ENSMUSG00000118330, Cutc,
Cox15, Dhrs9, Cry2, Hipk3, ENSMUSG00000087610, Abcf2, Eid2b, Gm28095, Utrn, Mars1, Zzef1, Cyb5d2, Gm48873, Oxsm, Gm47794, Kifc5b, Cnpy3, Nars1, Rbm4, Neat1, Dclre1c, Uvssa, Fip1l1, Atp1a3, Isg20,
Fam168a, Neil1, Syncrip, Plscr4, Xrcc5, Vps26a, Ndel1, Stat3, Nmt1, Mia2, Prr13, Klhl24, Apc, ENSMUSG00000098974, Pdss1, ENSMUSG00000069136, Tnfaip6, Btf3l4, Txndc12, Rcc2, Ccng2, Hnrnpf, Gm27252, Tnfrsf23, Eola1,
Gm48086, Kifbp, ENSMUSG00000105203, Gm12043, Eif1, Ebag9, Chd1, Jmjd8, C3, Prepl, Camkmt, Etf1, Ptgr3, Trib3, ENSMUSG00000087684, Slc33a1, Arhgap24, Gm42791, 5930430L01Rik, Tnfrsf1a, Ybx3, Leng9, Gys1, Ruvbl2, Echs1,
Ifitm2, Gm45717, Acaa1a, Prkx, Stat1, Ppp1r15b, Gm26616, Mfsd4b3-ps, Hnrnph3, Pbld2, Ddit3, ENSMUSG00000092384, LOC139637967, Zkscan6, Ddx42, Ppm1f, Bcl6, Cryzl1, Slc20a1, Gm56350, Gins1, Galnt9, Coq5, Sh2b2, Gm15739,
Lockd, Cd2bp2, Cars1, ENSMUSG00000086828, Mcf2l, Ids, Ogt, Ndufs7, Arl1, Gm4925, Shmt2, Fancl, Amz2, Ndrg1, ENSMUSG00000091412, Xrcc6, Desi1, Gm37419, ENSMUSG00000043488, ENSMUSG00000098986, Tank, Bmf, Ap5s1, Mbnl1, Ilf2,
Prune1, Mindy1, Gm43408, Eri3, Spen, Smarcad1, Tex261, Atp7b, Alg11, Gcdh, Yipf2, Timm29, Gm14860, Cyp27a1, Mthfd1l, 2610008E11Rik, Meis1, Plekhh3, Usp36, Psen1, Cln5, Litaf, Cd47, Mocos, Dido1,
Tmed2, Dusp16, Fosb, Snord13, Tti2, Usp2, ENSMUSG00000094201, Ahi1, Mmp19, Becn1, Fbxo32, Gm15943, Josd1, Mocs1, Gm20540, Dus3l, Tmco6, Cdnf, Msantd7, Hspa14, Tbc1d13, Rc3h2, Gid8, Tmem33, Gm40314,
Baz1b, Trim56, ENSMUSG00000056771, Clec12a, Plekhg2, Nupr1, Tecr, Suco, Nqo2, Prxl2c, Gm26569, Sf1, Prdx5, Hnrnpul2, Ttc9c, Foxs1, Samhd1, Fitm2, ENSMUSG00000053353, Ift80, Smc4, Serpini1, Pdcd10, Them4, Zbtb48,
Lrrc61, Tfpt, Prpf31, Ube2m, Thumpd1, Irf2, Gm16675, Dpagt1, Cyb5r4, ENSMUSG00000097113, Hsd17b7, 3110045C21Rik, Ppp2r5a, Septin8, Cntrob, Trappc1, Gm49406, Slc38a2, Gm38144, Prkag1, Nfkbiz, E4f1, Mark2, Cacul1, Rab5if,
Psmb2, Hmgn2, Tmem156, Ift56, Mgst1, Misfa, Atxn2l, Phaf1, Man2c1, Man2c1os, Gm15201, Atg16l1, Slc35e3, Dhrs7b, Ctsl, Samd8, ENSMUSG00000102151, Tdrd3, Ncald, Mapk14, Tgif1, Lars1, Rasgrp2, Slc25a25, ENSMUSG00000082044,
Cdc42se1, Mllt11, Asph, Napepld, Aff1, Drc10, Tpcn1, Acad10, Brap, Gm16556, Stard5, Gm16638, Spns1, BB014433, Gm45411, Clcn3, Tent5a, Dnpep, Hjurp, Atf6, Tmem63a, Prmt5, Dleu2, D930032P07Rik, BC037704,
Arl14ep, Acss2, Ctbs, Gm19619, Gpat3, ENSMUSG00000087611, Tecpr1, Gm43267, Gcc1, Lncpint, Gars1, Akap13, Fes, Tfdp1, Adcy7, ENSMUSG00000085030, Chek1, Sdhd, Timm8b, Gm14493, Il1r1, Ptgs2os2, ENSMUSG00000053925, Gstt1, Dram1,
Hal, Nab2, ENSMUSG00000040195, Lhx1, Kat7, Gm11520, Uqcrfs1, 4930447K03Rik, Rreb1, Slc25a30, Zfp707, Alg1, Wdr90, Cerkl, Ccnl1, Gm37305, ENSMUSG00000106587, H2ac19, H2ac18, Gm20634, Tal1, Akr1b1, Hnrnpa2b1, Cbx3, Hnrnpl,
Naxd, Ndufa13, Tssk6, Gm47175, Polr2m, Phip, Tmem237, ENSMUSG00000097573, Tmbim1, Ptgs2, Ptgs2os, Gm48727, H2az2, Nfkbia, Gm5086, Tmbim6, Soat2, Tnk2, Acat2, 2410080I02Rik, Echdc3, Top1, Golph3l, Gm42671, ENSMUSG00000105610,
Dck, ENSMUSG00000101655, Gm44249, Gm43912, Ltbr, Cebpg, Polr3e, Msmo1, Mir7687, Mid1, Sema4c, Bivm, Hbs1l, Gng7, Zbtb7a, Ormdl2, Sarnp, Ugp2, Rffl, Ggnbp2, Spop, Cyth1, ENSMUSG00000112964, Atg10, Dcaf11,
ENSMUSG00000053588, Lrrc14, Recql4, Dynlt2b, Itgb5, Ccnd3, Fnbp4, Nr1h3, Pgm1, Pitpnb, ENSMUSG00000099219, Gm27680, Naa25, Orai2, N4bp2l1, Zfp212, ENSMUSG00000042087, Gm44702, Eif3c, Eif4ebp1, Zfp1, Flna, Poglut2, Relch, Pign,
Tor1aip1, Tor1aip2, Ranbp2, ENSMUSG00000112716, Rab1a, Dhx33, ENSMUSG00000085578, 4833417C18Rik, Mafg, Numb, ENSMUSG00000113440, Arl15, Itga1, Gm49395, Ggact, 4930594M22Rik, Maff, Atf4, Atf1, Atp13a3, Pcdhgb5, Tcirg1, Ddb2, Gm14321, Pafah2,
Pex10, Cyp51, Smim10l1, Sphk2, Rpl18, Gm44729, Evi5l, Letm2, ENSMUSG00000043794, Gm38379, Fyco1, Arid5a, Hdlbp, Septin2, Sept2, ENSMUSG00000099959, Rab7b, Tbc1d15, Nlrp3, Abcc3, Hdac5, Mir8101, Dus1l, Zfp273, Zbed3,
Selenop, Tuba1c, Lnpep, Tedc2, 4930592I03Rik, Fam111a, Plk3, Tnfrsf1b, Gm29254, Rab7, Shq1, B9d2, Rab30, ENSMUSG00000074024, C920006O11Rik, Ccdc22, Gm36995, Zcchc2, Gm7160, Zup1, Xbp1, Dnajb9, Mir5627, Acot1, Gcnt2,
Lats2, Gm49361, Mir6539, Gm48931, Pabpc1, Pla1a, Lrrc73, Xdh, Afg3l2, Smad7, Gm20544, Fen1, Tmem258, Add3, Sec16a, Nat10, Zmynd8, Slc7a11, Ntrk1, Lmo4, Dmac1, Mthfr, Clcn6, Abcb1a, Rheb,
Ywhag, Klhdc10, Tmem192, Gm45242, Kxd1, Snhg5, Faim, G530011O06Rik, Stx6, Bcr, Mgat1, Pnpla8, Gm47748, Gtpbp4, Eaf1, Mettl6, Dph3, Oxnad1, Ero1a, Lgals3, Ngdn, Gm26329, 8430426J06Rik, Brd4, Bin1,
Ehd1, Gm14963, Patl1, St6galnac6, Niban2, Gm13523, Bbs5, Tmem87b, Gba1, A530020G20Rik, Ubr4, Fam193a, Wdfy3, Zfp1007, Hoxa1, Hotairm1, ENSMUSG00000098537, Creb5, Nagk, Gsk3a, Eef1a1, ENSMUSG00000111666, Tram2, Hsd11b1, Gm34921,
Rab3ip, ENSMUSG00000112627, Dlx4, Ormdl3, Ifrd1, Gm47096, Rad51b, Zfyve26, ENSMUSG00000110393, ENSMUSG00000098308, Gm28976, Eif4g1, Rab40c, Sil1, Gm50149, D330050G23Rik, Eif2s2, Acad9, ENSMUSG00000036381, Tmem154, Ciart, Slc44a3, Sh3glb1, Mdn1, Epb41,
ENSMUSG00000070717, Gm42803, Septin14, Fis1, Jagn1, ENSMUSG00000107839, Arhgef1, Ing1, Thsd1, Aktip, Gm45747, ENSMUSG00000052143, Mtarc2, Gadd45b, ENSMUSG00000112082, Gm34983, Uqcrq, Zfp207, Abca8b, Tmc6, Esyt2, Gm48079, Tbce, Il3ra, Gm48860,
Rps24, Rnase4, Ang, Extl3, Atg3, Slc35a5, Fam234a, Slc25a27, Cyp39a1, 2010003K11Rik, Atl3, Clp1, Slpi, Miso1, Hax1, Gm19710, Mttp, Steap4, ENSMUSG00000105068, Tubgcp5, Chd2, Gm15413, Il4ra, Pik3cb, Sacm1l,
Hsd17b10, Ptp4a1, Rhbdd1, Ptprk, Gm16364, Gtf3c6, ENSMUSG00000065870, Snord3a, Gm47388, Rexo1, Aldh1l2, Fam161a, Xtbd1, Nbr1, 1810010H24Rik, Sos2, Gm8075, Syne2, Ppp2r5c, Gm19605, ENSMUSG00000114732, Zfp493, Gm18811, Rangap1, Csnk1a1,
Esrra, Slc3a2, Fut7, Ckap2l, Gm14023, Xrn2, Elmo2, Kcnb1, 1110018N20Rik, Zbtb10, Txnip, Larp7, Zgrf1, Orm1, Tnc, Nrdc, Ttc39a, Ttc39aos1, Faf1, 2210408F21Rik, 1600020E01Rik, Ftl1, ENSMUSG00000110350, Tlcd3b, Robo3,
Rexo2, Snx33, Mon1a, Sumo1, Gm9687, Fam174c, 5730420D15Rik, Gm34574, Irak3, Gm35865, Zmat5, Uqcr10, ENSMUSG00000085772, ENSMUSG00000112096, Flvcr2, H4c8, Gm11335, Kif13a, Spin1, Smim15, Gnpnat1, Bnip1, Gm26549, Txnl1, Wdr7,
Il1rn, Exosc9, Insrr, Lrif1, Trmt10a, Bcl10, ENSMUSG00000094405, Dhrs3, Depdc5, Slbp, ENSMUSG00000106834, Acox3, Slain2, Ran, Psph, Mxd1, Hp, Elovl5, Sh3bp4, Degs1, Rrp15, ENSMUSG00000097784, Cdk19, Smarcb1, Mob3a,
Izumo4, Spryd4, Rab5b, Brip1, Brip1os, Msl1, Tex2, Ddx5, Csnk1d, Mtr, Gm28557, Lrmda, Gm32307, Tars1, ENSMUSG00000097139, Gm20939, Rprd1a, Ffar4, Aldh18a1, Jade1, Fuca1, Cldn12, Ociad1, Gm42802, Zfp326,
E230016M11Rik, Gm15402, ENSMUSG00000101162, ENSMUSG00000108333, Gm44995, Gm45548, Rplp2, Gpat4, ENSMUSG00000103925, Cwf19l2, Camp, Tfe3, Gla, Hnrnph2, Gnl3l, Gm29170, Gm25663, Tpr, Odr4, Cdc40, 2310039L15Rik, Esyt1, Tns3, Ranbp9, Gm47602,
ENSMUSG00000114554, Naa50, Pkmyt1, Itpr3, Srsf7, Ttc39d, Ubr3, Slc25a12, Tm9sf4, Gm14221, Zc2hc1a, Phc3, Rnf13, Ndufaf4, Usp1, Ppt1, Gm20619, Gm4876, Gm25260, Tmcc1, Erc1, Cdkn1b, Irf2bp1, Vasp, Tmem135,
Ptpre, Ankrd11, Zfp266, Rpsa, Ugt1a6a, Agap1, ENSMUSG00000103242, Tcf3, Slc17a8, Xpot, Cyb5d1, Naa38, Serpinf1, Gm12336, Coasy, Smarcd2, Ddx24, Vrk1, Zfp386, Naa35, Nisch, Rnase10, D16Ertd472e, Hspa9, Tnfaip8,
Dtx4, Sorbs1, Celf1, ENSMUSG00000103843, Snx27, Psmd4, Gbp7, Macf1, Tmem50a, Rab43, Etfrf1, Dnai7, Akt1s1, Mir707, Acvr2b, Gm24044, Apool, Ikbke, Gm37799, Fcrlb, Canx, Larp1, Tnfsf13, Gm17268, G6pc3,
Hexim1, Sypl1, 4933406C10Rik, ENSMUSG00000064663, Foxf2, 1700018A04Rik, ENSMUSG00000098266, Ptch1, Gch1, Psme1, Oplah, Atf7, Yeats2, Tfb1m, 1700102H20Rik, Mea1, Klhdc3, F830208F22Rik, Psat1, Sec61a2, Gm13632, Map3k20, Hnrnpa3, Gm24574, ENSMUSG00000105465,
Fam110a, Ampd2, Clcc1, Bloc1s4, Gm43701, Klf15, Ccdc174, Gm44712, Clec2d, Zfp420, Pnkp, Gm14377, Gm25636, Zfp696, Mgmt, Ciapin1, Coq9, Znrf1, Gm36927, Nxt2, Rb1cc1, ENSMUSG00000090031, Klhl12, Gm37935, Axdnd1,
Aig1, Rhobtb1, Cdk4, Tmed4, Pus10, Pex13, Aldh3a2, Gm7008, Gskip, ENSMUSG00000113737, Lman2, Ube2e2, Ap3m1, Adk, Ghitm, Gm8705, Samd12, ENSMUSG00000093387, Scaf11, ENSMUSG00000052414, ENSMUSG00000116840, Tbp, Psmb1, Gnl1, Prr3,
Trem2, Gsto1, Stam, Stamos, Cyp24a1, Gm38160, Ash1l, Dap3, Mib2, Smim14, Gm43552, ENSMUSG00000107195, Anxa3, Gm14508, Rabgef1, Exoc6b, Dgat2, ENSMUSG00000053358, Ranbp10, Tsnaxip1, Ddx25, Pus3, Atp5mg, Ptpn23, Snx12,
Ercc6l, Ppip5k2, Adcy10, Thap2, Pym1, Inpp5k, Psme3, Slc38a10, ENSMUSG00000085636, Hbp1, 4930401O12Rik, Wdr41, Gfm2, Nsa2, Wdfy2, Mir8098, Zfp740, Eef2kmt, Gm36199, Gm26885, Lclat1, Pkdcc, Wdr36, Anxa1, A330032B11Rik,
Anapc2, Ssna1, Wdr5, Calcrl, Ccdc9b, Tpd52l2, Plk4, Adar, Ccdc180, Slc31a1, Fkbp15, Dnajb6, ENSMUSG00000053121, ENSMUSG00000106282, ENSMUSG00000081282, Asns, Rny1, Opa3, Egln2, Rras, Fcgrt, Fzd4, Tacc2, ENSMUSG00000097000, 1700030J22Rik,
Nck1, Sh3bgrl, Ctps2, Gm38342, Dtymk, Gm16548, Nuf2, Rab21, ENSMUSG00000112301, Os9, Myl6b, Suox, Gm527, 3110056K07Rik, Arid4a, Sel1l, Txndc5, Rpl15, Nkiras1, Cpq, Scrib, Tspo, Adamts5, Mrpl49, Fau,
Pkn3, Morrbid, Cfap61, Zbp1, Gm23592, Armc1, Synpo2, Gm43724, Nsmaf, Glipr2, Ptgr1, Med8, Szt2, Pdik1l, Fbxo42, Cox18, Ptcd1, Cpsf4, Gm26814, Gm43963, Aicda, Zfp607a, Cebpa, Gm45091, 2610021A01Rik,
Tbc1d17, Dbp, Klf13, Arpin, Rccd1, 9430038I01Rik, Fcor, Gm39121, ENSMUSG00000085672, ENSMUSG00000045746, Diaph2, Timm8a1, Zfand2b, Slc16a14, Adipor1, Creg1, Drc8, Rpl21-ps1, Gm37800, Mtarc1, A330023F24Rik, Vnn3, Ddx50, Gm31763, ENSMUSG00000054027,
Gm45605, Abhd15, Brca1, Engase, Gm36495, Lcp1, Otulin, Klf10, Atad2, Mroh1, Map3k13, Fetub, ENSMUSG00000086324, Kpna1, Mettl26, Abhd3, 4930563E18Rik, Ccdc85b, Marveld1, Pyroxd2, Atrnl1, Uqcc1, Zfp217, Zfp512b, Tifa,
Kdm4a, ENSMUSG00000084807, Lias, Rpl9, Tpst2, Kmt5a, Vkorc1l1, Agfg2, ENSMUSG00000085264, 2610306M01Rik, Aak1, Hnrnpul1, Gm44861, Zfp688, Acsl1, Borcs8, Rfxank, ENSMUSG00000079033, Slc35e1, Elmod2, Gan, Gm31408, Hyou1, ENSMUSG00000111088, Suv39h1,
Pls3, Coq10b, ENSMUSG00000103030, Cnppd1, Retreg2, Ugt1a7c, Ugt1a6b, Sgk1, L3mbtl3, Tube1, Fam229b, Chpt1, Glipr1, A730063M14Rik, ENSMUSG00000098057, Rtn4, Flot2, Tefm, Lyzl6, Polr1f, ENSMUSG00000096349, Cpsf2, Ndufb1, Fgd3, Higd2a,
Nop16, ENSMUSG00000086124, Lrrc63, Gm30246, Angpt1, Mir6367, Fem1c, Cep120, Synpo, ENSMUSG00000117699, Slk, Wdr76, Mfap1a, Tmx4, Nnat, Tpd52, S100a8, Tmem268, Pde4b, Zmym6, Lcorl, Hcar2, Gpr146, ENSMUSG00000097321, Pcgf1,
Mogs, Nr2c2, Yif1b, Zfp568, Clpb, Enkd1, 4933405L10Rik, Zfp809, Commd4, Trip4, Rpl39, Sat1, Inpp4a, Dbi, 3110009E18Rik, ENSMUSG00000094668, Ginm1, Mbd6, ENSMUSG00000092593, Rpl41, Kdm6b, Wdcp, Zc3h14, Ankrd9, ENSMUSG00000114525,
9330111N05Rik, Gm4211, Gm20957, ENSMUSG00000116498, Pacsin2, Tmem50b, Hcfc1r1, Thoc6, ENSMUSG00000118642, Gm33055, Svil, Zscan30, Nedd4l, Ppp2r5b, A230108P19Rik, Phyhd1, ENSMUSG00000085201, Scn3a, Hat1, Wipf1, Phf21a, Snhg11, Chtop, Polr3gl, Prdx1,
Smpdl3b, Slc75a1, Art3, Trip6, Luc7l2, Sfxn5, Pparg, Mical2, Fam53b, Gm16180, ENSMUSG00000088176, Gsr, Mri1, Gpt2, ENSMUSG00000054069, Tcf25, Ccrl2, Gripap1, Lmbrd1, Mob4, Vps4b, Rab3gap2, Tbk1, Ppm1h, Hspa4,
Nherf1, H3f3b, Gemin2, Gm30025, Sorbs3, Retreg1, Plec, ENSMUSG00000089680, St6gal1, Ifngr2, Rhoq, Arhgap26, Malt1, Chka, ENSMUSG00000086213, Spata6l, Slf2, Gm28641, Kiz, Siah2, 4930593A02Rik, Asic5, Gstm2, ENSMUSG00000057359, Mir760,
ENSMUSG00000105057, Orm2, Inpp5b, Tent5b, Mrfap1, Stx18, Septin11, Gm43173, Btbd8, Arpc3, Gm43019, Slc7a1, Smim30, 1110019D14Rik, Nrf1, Cald1, Tpk1, Znrf2, Gm17088, Akt2, Pak4, Trim21, Gm44777, Rnf40, Cfap119,
Ctf1, ENSMUSG00000091443, Agpat5, Cyp4v3, ENSMUSG00000104484, Angptl8, Pate2, Hyls1, Cox5a, Map4, Rbmx, Idh1, Aamp, Pnkd, Rassf5, Uap1, Gm37748, Ccdc170, Gm32468, Il23a, Cct4, Eml6, Specc1, Spata32, Btf3-ps13,
Srsf5, ENSMUSG00000112880, Kcnk13, Pld4, ENSMUSG00000114662, Cks2, ENSMUSG00000093034, Actr8, ENSMUSG00000115715, Naa60, Gm20695, Hacd2, Ergic1, Cfap43, Pdcd4, Ablim1, Trub1, Hacd1, Gm43761, Sestd1, Pak6, Itpripl1, Zfp341, ENSMUSG00000097602, Gnas,
ENSMUSG00000097786, Foxo1, Sh3d19, Dram2, Cept1, Prpf38b, Atp6v1g1, Rbm33, Il6, Slc2a9, Ugdh, Nt5c3, Gm44418, Epn1, C5ar2, Catsperg1, E030018B13Rik, Gm45223, Gm44507, Pik3c2a, ENSMUSG00000108461, Tnfsf13b, Smad1, 1700051O22Rik, Mmp27,
Zfp558, Snx14, Maob, ENSMUSG00000096712, Ncf2, Tnfsf4, Oaz1, Med9, Med9os, Polr2a, Bcas3, Ftsj3, Psmc5, Gaa, Wdr25, Parp8, Slc7a7, Gm49095, Oxr1, Adcy8, Itgb7, ENSMUSG00000087190, B230307C23Rik, ENSMUSG00000097874, Tsc2,
Nthl1, Pi16, Ccny, Ska1, Fosl1, Btaf1, Pi4k2a, Rpp38, Phpt1, Agpat2, Odf2, Nup188, Dolk, Eif3j1, ENSMUSG00000104603, Pogz, Ensa, Rprd2, ENSMUSG00000097299, ENSMUSG00000097539, Gbp3, Ptbp3, Sfpq, Hdac1, Gm9936,
Ing3, Foxp1, Atg7, Gm16557, Arhgap35, Tomm40, Ube3a, Ttll13, Gm45220, Rbpms, Slc7a2, Ist1, ENSMUSG00000090217, Rnf166, Aasdhppt, Panx1, Ccdc15, Emd, ENSMUSG00000015290, Slc10a3, ENSMUSG00000093843, Gm15373, Sash1, Calhm5, Sertad2,
Snord49b, Snord49a, 2410006H16Rik, Myo1c, Gm48467, Igfbp4, Llgl2, Mir1932, Wars1, Pigz, Gm49731, Il10rb, Trp53cor1, Gm45871, Rtn3, Gcnt1, Pank1, ENSMUSG00000097636, Tprn, Lcn2, Cd302, Entpd6, Dsn1, Ralgapb, Rpl22l1,
ENSMUSG00000103827, Elf2, Pfn2, Ssr3, ENSMUSG00000048916, ENSMUSG00000105819, Cryz, Tyw3, ENSMUSG00000046145, Ttc39b, Cdc42, Acot7, Galnt11, D5Ertd579e, Gm43020, Klhl5, Prr15, 9130019P16Rik, Gm44045, Tatdn2, C1s1, Gm44589, Ech1, Adam9, Crnde,
Ctu2, Bmpr2, Tmem9, Gm18407, Hlx, Eprs1, Dnmt3l, Ttc41, ENSMUSG00000094523, Gm29585, Tmem220, Adi1, Atxn7l1, Zbtb1, Tshr, Cep128, ENSMUSG00000097081, B3galnt2, H2bc7, H2ac7, ENSMUSG00000105924, ENSMUSG00000114372, Gm47921, Rabggta, Vps28,
Tns2, ENSMUSG00000092240, ENSMUSG00000098462, Gm30381, Ralgds, Sptan1, Zdhhc12, Ubox5, Fastkd5, Edem2, Cass4, Mynn, 6430573P05Rik, Etv3, Dph5, A930005H10Rik, Ssx2ip, Tmem35b, Rps6ka1, Pink1, ENSMUSG00000098364, Slc35e2, 2010109A12Rik, Ccni, Katnal1,
Tfec, Mad2l1, Ccnd2, Qpctl, Snrpd2, Zfp260, Uevld, Mphosph10, Mcee, Rrp8, Ilk, Tmem41b, Lyrm1, Fbrs, Rnh1, Cdc16, Zfp617, Wdr59, Mon1b, Tmem25, Gm48702, Stag1, 1810030O07Rik, Ikbkg, Mageh1,
9530051G07Rik, Fn1, Apol7d, Slc35f5, Gm36975, Gm48728, Hivep2, Gm18391, ENSMUSG00000112539, Aebp1, Akap10, Gm12273, Tanc2, Jdp2, Gm47863, Gm6566, Ubqln1, Gtf2h2, Nudt13, ENSMUSG00000114352, Zfp706, Gm26766, Gpaa1, Ezr, Zfand3,
Mrpl11, Cdc42ep2, Cpeb3, Lcor, 0610009E02Rik, 8430437L04Rik, Gm13872, Mfap1b, Mtf1, Crocc, Cox6a1, ENSMUSG00000107288, Bri3, Retsat, Copg1, ENSMUSG00000101191, Klra2, Zfp628, Zfp141, Ticrr, ENSMUSG00000097016, Cgnl1, Trf, Ftx, Gemin8,
Nab1, Ctse, Smyd3, B430219N15Rik, Tmcc3, Tmtc2, Gm15663, Clint1, Slc22a4, Gas7, Atp5mc1, Rpl23, Slc25a10, Cybc1, Dld, Agmo, Dglucy, Gm11343, Mctp1, Ccnh, Gm48133, Mocs2, Txndc16, 1700123O20Rik, Slc39a14,
ENSMUSG00000115762, Azin1, ENSMUSG00000115946, ENSMUSG00000115854, Acat3, Lmf1, Gm16278, Sgo1, ENSMUSG00000117573, Fxn, Gm25147, Brd3os, Dgkz, Cp, Mgst2, Selenbp1, Strip1, ENSMUSG00000078604, Ank2, Pla2g12a, Ubap1, Tmem38b, Haus6, Scp2, Tmem53,
Armh1, Yars1, S100pbp, Paqr7, Miip, Fv1, Pitpnm2, Tpra1, 2310001H17Rik, Ldhb, ENSMUSG00000074141, Gm45737, Dhps, Atosa, Cox7a2, Ip6k2, Wdr44, Slco5a1, ENSMUSG00000101223, Gpr35, Gm37368, Tor3a, BC085271, Esr1, Pex7,
Hsp90b1, ENSMUSG00000092686, Gas2l3, Slc25a39, Aspscr1, Trib2, ENSMUSG00000097580, Rdh12, Syne3, ENSMUSG00000113478, Zkscan8, Sptlc1, ENSMUSG00000110477, Isca1, ENSMUSG00000089875, Cdc14b, 1810034E14Rik, Fam169a, Pde4d, Gm15322, Slmap, Gpr137c, Spryd7, Mtmr12, Ubr5,
Gm49312, Taf2, Triobp, Tef, Polr3h, Snx29, Mpv17l, Pdxdc1, Pcnp, Qki, Gm50225, Akap8, Cul2, Frat2, Ak1, Gm28183, Bloc1s6os, Sirpa, Gm14052, Mocs3, Dpm1, ENSMUSG00000093752, Zfp639, Glt28d2, Gm37240,
Hdgf, Zbtb7b, Cnn3, Smim8, Coa7, Cdk6, Klhl7, Gm43302, Gbp6, Nod1, Hrh1, Rhpn2, Atf5, Nup62, Abhd17c, Mcmbp, Inpp5a, Gm45237, Gm47234, Gpx1, Ano10, F9, Rpl10, Gm37127, Inpp1,
ENSMUSG00000089429, Gm37849, Dctn2, Trappc2b, Taf15, Tmub2, 5430401H09Rik, Riox1, Gm26571, H2ac14-ps, ENSMUSG00000105238, H2bc14, Cenpp, Nol8, Dlgap5, Klhl33, Gsk3b, Atp6v1a, ENSMUSG00000117575, Kifc1, Pex6, Rnf125, Tmem216, Emx2, Card9,
Set, Zfp385b, 3300002I08Rik, Mettl25b, Isg20l2, Gm42822, Ak4, Srd5a3, Gm38102, Gm45234, Gm17089, ENSMUSG00000108147, Tmem150b, Gm44794, Blm, Fat1, Ufsp2, Cfap96, Usb1, St3gal2, Gm24166, Gm37401, Stt3b, Zmat1, Prdx6,
Amd1, Bend3, Zwint, ENSMUSG00000095615, Gm47972, Cnpy2, Ddx56, Rps27a, Clhc1, Gm16170, Rab34, ENSMUSG00000095969, Map3k3, Pgs1, Entpd5, Eif2b2, Bloc1s5, Gm47400, Tpmt, Kdm1b, Gm32834, Fbp2, Cert1, Rpp14, 4930447J18Rik,
Tgm1, Nadk2, Spag1, Bcdin3d, Gm25897, Marf1, Spidr, Yars2, Liph, Rpl10a, Gm49889, Dpp9, Fem1a, Ypel5, Osbpl1a, Mapre2, Gm15336, ENSMUSG00000088804, Cd74, ENSMUSG00000114210, Tshz1, Fbxo15, Vps37c, Ms4a4d, ENSMUSG00000092966,
Itprip, Psmd5, Ggta1, Elp4, Immp1l, Stk35, Dlgap4, Lbp, Skil, Mir8120, Prcc, ENSMUSG00000084653, Abcd3, Lrrc41, Uqcrh, Ebna1bp2, Cfap57, Gnl2, Galntl5, Mxd4, Adgrl3, Pxn, Rhof, Gm15747, Plod3,
Znhit1, Zfp655, Cycs, 5430402O13Rik, Elmod3, Gapdh, Fkbp4, Gm10069, Numbl, ENSMUSG00000084974, 1700020L13Rik, Wdr62, Saa3, Gas2, 1810008I18Rik, Stk33, 1700095J03Rik, Eif4g2, Erlin2, Palld, Gm39197, Tsnax, Acat1, ENSMUSG00000097111, Gm39388,
Azi2, Capn10, Fyn, Apon, 4921536K21Rik, Dusp18, Lsm11, Gm12306, Ttyh2, Jkamp, L3hypdh, Golga5, ENSMUSG00000105109, H3c8, ENSMUSG00000085603, Gm10790, Sfxn1, Rarb, Gm48162, Ipo4, Trim35, 1700001G11Rik, 1700108F19Rik, Diaph3, Mbnl2,
Aaas, Gm36246, Atp6v1g2, Nfkbil1, Gm17133, Gm31645, Paip2, Gm50163, Gm50151, Plpp6, Ccdc186, Optn, ENSMUSG00000109667, Phospho2, Cfap210, Pld1, Sec62, Dcun1d1, Spata1, Gng5, C9orf72, ENSMUSG00000084828, Ppp1cc, Mlxip, Tnrc18,
Gprin3, Lig1, Zswim9, AW146154, Gm44668, Tlnrd1, Gm4275, Slc9d1, Dcun1d2, ENSMUSG00000107742, Lrp2bp, Nup93, Zfp426, Imp3, Snrk, Ddx3x, Lonrf3, Slc39a10, ENSMUSG00000100811, Rpe, Tada1, Gm37030, Ahctf1, Gm48072, Apba3,
Cradd, Gm47719, Gm47718, Btg1, ENSMUSG00000111923, Cnot8, Tmem11, Prpsap2, 2810408A11Rik, Neurl4, Cntnap1, Ccr10, Sumo2, ENSMUSG00000113933, ENSMUSG00000064489, Gm47650, Gm26912, Zscan26, H2ac8, H2bc8, Mrpl36, ENSMUSG00000089940, Mir3075, Ankrd28, Prlr,
Gpt, Tmt1a, Sft2d1, 4930506C21Rik, Gm49987, Mtch1, Rab5a, Safb2, Safb, Cabyr, Cd14, Sec31b, Gm37851, 4930405A21Rik, Rtf2, LOC118568483, P2ry1, ENSMUSG00000102564, S100a13, S100a1, 1810013D15Rik, Cth, Lexis1, Junos, Smim12,
Srpk2, Gm24524, Pan3, Gpr85, Slc35b4, Herc6, Timcc, Mir7043, C1ra, 9330104G04Rik, Gm20449, Gm32633, Idh2, Dhcr7, Cldn23, Cnot1, Gm29395, Uxt, A230072C01Rik, Tlr7, Eif5b, Txndc9, Hdac4, Pam, Mdm4,
Tnfaip3, Mir6905, 4930543I11Rik, Lta4h, Fbxo48, Eldr, Commd1, Cops3, Llgl1, ENSMUSG00000088787, Bacc1, Pipox, Smg8, Arsg, Rhbdf2, Sdc1, ENSMUSG00000096940, Gm48558, Etv1, Fkbp3, Pcnx4, ENSMUSG00000104771, 1700074H08Rik, Acin1, Ptk2b,
4930449E01Rik, Gm36107, ENSMUSG00000080527, Itga5, Il1rap, Gm21926, Fam53c, Matr3, 1810055G02Rik, Gm47773, Plekhs1, Gm16323, Zeb2, Ube2l6, Acp2, ENSMUSG00000086206, Usp8, Lekr1, Cd1d1, Ctsk, Vcam1, Znhit6, Tesk2, Mfsd2a, ENSMUSG00000086443,
H6pd, Hycc1, Babam2, Gm15981, Tmem116, Ubn2, C1rl, Zfp384, ENSMUSG00000108360, E2f8, Zfp143, ENSMUSG00000082922, Pik3r2, Nr3c2, Rfwd3, Gm31718, Mmp8, Plekho2, Cmtm6, Mid1ip1, Usp11, Mir5103, ENSMUSG00000102336, Gm29257, Sft2d2,
ENSMUSG00000094131, Gm16897, ENSMUSG00000097742, Gm7594, Mrpl54, Gm48195, Ccm2, Lgalsl, Gm12037, ENSMUSG00000064856, Acaca, Thra, Kcnj2, Id2, Acot2, Nup153, ENSMUSG00000114055, Gm49302, Arl11, Klf5, ENSMUSG00000116237, ENSMUSG00000005983, Ift38, ENSMUSG00000103481, Bmerb1,
Ifitm7, Nde1, Plcxd2, Mir99ahg, Adgre1, Foxn2, Epc1, ENSMUSG00000087597, Rps6kb2, Nxf1, Ankrd22, Nudt5, Cdc123, Ehmt1, Swi5, Acvr2a, Nr4a2, ENSMUSG00000075020, Caprin1, Gm36979, Thbs1, Gm13986, Zfhx4, ENSMUSG00000085655, Wwtr1,
Krtcap2, Phgdh, Rap1a, Fggy, Magoh, Ptch2, Zmpste24, Ago1, Stmn1, Agtrap, ENSMUSG00000088359, Gm43566, Gbp11, Srrd, Hps4, Zfp36, Zfp940, Gm26554, Gm44704, Nadsyn1, Katnb1, Slc7a6os, Prmt7, Gm16237, Zfp653,
Gm16845, Gm49318, Rab11a, Hacd3, Nphp3, Gm33054, Gm10030, Ss18l2, Cask, Tgfbrap1, Maip1, Tyw5, ENSMUSG00000099707, Pid1, Rabif, ENSMUSG00000103383, Scml4, Plek, Natd1, Sp2, AW209491, Prss16, Cmah, Gm48163, Gm26660,
ENSMUSG00000097997, ENSMUSG00000098626, Gpalpp1, Nufip1, ENSMUSG00000115242, Marchf6, Eny2, Nudcd1, ENSMUSG00000116927, Prss30, ENSMUSG00000117050, Slc30a6, Ston1, Cdc23, Ndufs8, Rbm14, Gm21992, Snx15, Dock8, A930007I19Rik, Surf2, Surf1, Trub2, Coq4, Rad51,
Zfp106, Bloc1s6, Ywhab, Gm42928, Gm42929, Mcub, Ptgfr, Cdkn2c, Elovl1, Thrap3, Mad2l2, Slc30a3, Poln, Haus3, Tbc1d1, Nos1, Mthfd2, Apobec1, Gm31108, Eml2, Gm44641, Dmkn, Gm44751, Pdzd9, ENSMUSG00000108935,
Mtus1, ENSMUSG00000110409, Rwdd4a, Trappc11, Gm32568, Mt2, Gm7418, Gm45834, Gm10722, A830035O19Rik, Pou2af2, ENSMUSG00000096160, Tcf12, Armc8, Hyal2, Gm23126, AI597479, Hibch, Wdr12, Rnu4atac, ENSMUSG00000107722, Nav1, Gm37982, Spmip3, Pde7b,
Aldh8a1, Mir7663, 1110002J07Rik, Gm26576, Rtkn2, ENSMUSG00000112623, ENSMUSG00000112224, Tmpo, Nprl3, Kcnip1, Zkscan17, 4933439C10Rik, Tmem256, ENSMUSG00000084599, Ap2b1, Stat5b, Gm17056, Lsmem1, Adck1, Gm5655, Gm8784, A530046M15Rik, H2bc6, ENSMUSG00000080741, ENSMUSG00000084788,
Gm35215, Srek1, Nr1d2, Rap2a, Grhl2, Gm16136, Gm24204, 2610318N02Rik, Mir301b, ENSMUSG00000116777, Kng2, Muc20, Taf8, Slc15a3, ENSMUSG00000118027, Dph7, Tomm34, Pmvk, Ints3, Stra6l, ENSMUSG00000101493, Gnb1, Nadk, Gm42983, Pcdh7,
Bmp2k, Gm9484, Lin54, Slc8b1, Ptpn11, P2rx4, Zfp637, Bcat1, Fbl, ENSMUSG00000109015, Zfp788, Cd33, Arrdc4, ENSMUSG00000087896, Aen, Whamm, Gm18943, Usp47, Ifitm6, Smpd3, Cyba, Gmppb, Nradd, F8, Magee1,
Pgk1, Gsta3, Gm29041, Slc11a1, Disp1, ENSMUSG00000097261, Ifngr1, Hmg20b, Tspan31, Mrpl55, 2610507I01Rik, 4930412M03Rik, C1qbp, Rab11fip4os2, Map2k6, Acot4, ENSMUSG00000113475, Serpina11, H2bc3, H2ac5-ps, ENSMUSG00000106595, ENSMUSG00000021557, Ndufs6, Arrdc3, Lhfpl2,
Plk2, Homez, Osmr, Csf2rb, Srebf2, Smdt1, Naga, Txndc11, Fgd4, ENSMUSG00000087556, 9230117E06Rik, ENSMUSG00000022639, Nxpe3, Fer, Rmdn2, BC037039, Srfbp1, Snx24, Iigp1, 4930445N18Rik, Mus81, Fth1, Gm45116, Gda, Gm16298,
Ttll11, Tbc1d20, Adnp, Pkia, Gm37209, Map9, Tlr2, Kirrel1, Setdb1, ENSMUSG00000104973, Snx7, Prss12, ENSMUSG00000106095, ENSMUSG00000104903, Or13j1, Pef1, Dhx15, Klf3, Adap1, Sh2d6, Gm43890, Plxna1, 9330179D12Rik, Prodh2, Josd2,
Herc2, ENSMUSG00000069196, Ctsc, Snapc2, Efnb2, ENSMUSG00000040467, F10, Gm11168, Ilf3, Pate1, Cish, Klhl40, Gm47108, Maoa, Adhfe1, Neu2, 2810414N06Rik, Nmnat2, Rps15, Gm48507, Ifi47, Vdac1, Trim17, H2ac25, H2bc26,
ENSMUSG00000106175, Nos2, Gm12359, Dnajc27, Dnal1, Gm46369, Gm36346, Rpl17-ps6, Ippk, Gm37872, Arsb, Gm47210, Mrps30, ENSMUSG00000097411, Pnp2, Tpt1, Gm4285, Sntb1, ENSMUSG00000099034, Gm22067, Wnt1, Gm15885, Bltp3a, Pim1, Cd320,
Togaram2, Gm29994, Aldh3b1, Incenp, ENSMUSG00000118100, Ankrd16, Slc43a1, Gm10800, Cd44, Lgr4, Plcg1, ENSMUSG00000085274, Mir3092, Lamtor2, Ssr2, Gm43618, Otud6b, Tstd3, ENSMUSG00000085835, Gm12746, Insig1, Dnajc5g, Fam53a, Fbxl5, Rps15a-ps5,
Ankle2, ENSMUSG00000104970, Ankrd13a, 4930515G01Rik, Aldh2, Gm42879, Gm42889, Gm17034, Pzp2, Hebp1, Gm12758, ENSMUSG00000086526, 1600014C10Rik, ENSMUSG00000108332, Gm44738, Arap1, Swap70, ENSMUSG00000097783, Tmed1, ENSMUSG00000096263, Atp2c1, Trak1, Zdhhc9, Rab9, Ube2w,
Ngef, Ppil4, Rwdd1, Pimreg, Lgals9, AA465934, Casc3, Myadml2, Myadml2os, ENSMUSG00000112171, Nek9, Serpina3f, Hsp90aa1, Idi1, Gm48574, Tmem253, Gm34589, Gpr180, Abcc4, ENSMUSG00000115200, Zftraf1, Kifc2, Commd5, Tab1, Siral2,
ENSMUSG00000086424, Dennd6b, Tuba1a, Gm49450, 1110013H19Rik, Krt80, ENSMUSG00000089207, Riok2, Gm53028, Gm49761, Ciao3, Pram1, Tnfsf14, Hnrnpll, Nr3c1, Atp9b, Gm50324, Phyh, Fbh1, Ntng2, Entrep3, ENSMUSG00000086718, ENSMUSG00000105784, Pitx2, Pdlim5,
Oma1, Csf3r, Ak2, Wasf2, E2f2, Camta1, B3galt6, Nub1, Gm26608, ENSMUSG00000101678, Gtf3c2, 4932441J04Rik, Cops4, ENSMUSG00000087786, Mapkapk5, Adam1a, Gm42878, Ccdc62, Gm43598, ENSMUSG00000085412, ENSMUSG00000108185, Pde6h, E130208F15Rik, Sema4b, Unc45a,
Ino80e, Hirip3, Gm32540, Xkr5, Colgalt1, Mt1, Nlrc5, E2f4, Nfatc3, Cmip, Fbxo31, Cdk10, Fbxl12, Ubl5, Plppr2, Cenatac, Tle3, ENSMUSG00000074256, Slc17a5, 2010315B03Rik, Ints6l, Tlr8, Il18rap, Smarcal1, Ankmy1,
Eif2d, Mr1, 1700047M11Rik, Gm37074, Gja1, Cisd1, Ipmk, Pias4, Tle5, Sros1, Pes1, ENSMUSG00000085652, Ikzf1, Krt23, Wbp2, Ubald2, Jmjd6, Mettl23, H3c11, Tnpo1, Tnfrsf19, Nudt18, Amacr, Sack1a, Dgat1
